Set: PMC7614775-EMS178742-supplement-Proteomics Table 1.pdf-120-THAP12 THAP12
Species: Homo sapiens
Database: Enrichr library Rummagene transcription factors
Study: PMC7614775
Set type: gene sets mined from supplementary tables of open-access papers
Resource: https://rummagene.com/

Genes (55):
ABHD5, ACTN1, ACTN4, ADPRH, AIMP1, ARID1B, ATP6V1G1, CCT5, CDC42, CORO1C, CPT1A, CSK, CTU1, DTYMK, G6PD, HNRNPU, HPS1, HSD17B10, KDM2A, KIAA0513, LONP1, MCCC1, MCTP2, MRPS11, MTHFD1,
MVP, MYH9, MYL12A, MYL12B, NBAS, NFATC1, NHLRC2, P4HB, PCBP1, PDS5A, PDS5B, PFKP, PHRF1, PI4KA, PREX1, RAC1, RAC2, RHOG, SAMHD1, SKAP1, TBC1D2, THOC2, TRAPPC6B, TWF2, U2AF1,
U2SURP, USP9X, USP9Y, VPS13C, ZNF512B
